# Complement and coagulation cascades

Organism: Homo sapiens
Source: miEAA, miRPathDB KEGG mature

microRNAs (5):
- hsa-miR-6824-3p
- hsa-miR-224-5p
- hsa-miR-335-5p
- hsa-miR-518c-5p
- hsa-miR-6764-3p
